# PMC6971072-41598 2020 57534 MOESM3 ESM.xlsx-MSK-410 genes-Gene Symbol SIK1

Organism: Homo sapiens
Source: Enrichr library Rummagene kinases
Set type: gene sets mined from supplementary tables of open-access papers
Resource: https://rummagene.com/

Genes (404):
RPTOR BRCA1 JAK3 CD274 CRKL MAP2K4 GSK3B E2F3 CDC73 PIM1 ID3 TGFBR1 PIK3R2 SDHC FOXO1 AXIN1 RAD51 INPP4B CXCR4 EPHA3 KDM6A BCL2L11 H1-2 STAT5A ARAF
CDK4 PMS2 MYOD1 SDHA GPS2 MYD88 CDK8 TSC2 FUBP1 IKBKE INSR RAD51D GATA3 KDR IGF2 GLI1 RAD52 TP63 MUTYH PRDM1 CSF3R HRAS DIS3 CASP8 BRAF
EP300 WT1 CDKN2A RHEB RAD51C VTCN1 NFKBIA AXIN2 PTPRS CENPA IGF1R ATM JAK1 VEGFA RUNX1 IDH2 CDH1 H3C2 ARID5B H3C13 SMAD2 IGF1 MITF MRE11 SF3B1
DNMT3B SDHAF2 AMER1 DNMT3A MSH6 DICER1 INHBA AXL NTRK1 KIT PRKAR1A PPM1D MST1L BARD1 MEF2B BTK AKT2 JAK2 BRCA2 TGFBR2 MYCN GATA2 EPHA5 FOXL2 SYK
ATRX GNA11 EIF1AX BRIP1 IKZF1 SHQ1 EIF1AY NKX3-1 RARA DNMT1 SH2D1A NOTCH1 RBM10 RPS6KB2 KMT2A ERBB2 BORCS8-MEF2B SDHB ERG MET ASXL1 ANKRD11 NPM1 TRAF2 FGFR3
MAPK1 SETD2 PMS1 MSH2 NSD1 KMT2C FGFR4 CCNE1 SMARCA4 TNFRSF14 FGF19 ERCC3 RAD21 RPS6KA4 XRCC2 FOXA1 RAD51B FLT4 BRD4 ACVR1 NBN PGR XIAP NCOA3 IRS2
RECQL4 BIRC8 SMARCB1 SOX2 PIK3R3 ALOX12B CTNNB1 TMEM127 CDKN2B EIF4A2 SMAD3 EPHB1 CRLF2 IDH1 MDC1 KEAP1 MST1R TCF7L2 BIRC3 TET2 NOTCH4 FGFR1 MAX MGA IRS1
LATS1 TMPRSS2 ERBB3 PBRM1 CBFB PHOX2B RIT1 TOP1 SOCS1 LMO1 SRC RAB35 CDKN1B FH AURKB FGF4 REL PIK3CB ABL1 TRAF7 STK11 ARID1B H2BC5 PDPK1 KLF4
MTOR PDCD1 IRF4 CTCF VHL RASA1 CHEK2 GNAQ APC SUZ12 ALK ARID1A ERBB4 NFE2L2 MLH1 TCF3 CDKN2C RAC1 CSF1R CD79B HOXB13 PTCH1 PIK3CA TNFAIP3 SPOP
MAP3K1 EPCAM PAX5 FOXP1 NF1 NUP93 MST1 PMAIP1 YES1 FGFR2 MPL TENT5C PTPRT AR LATS2 FLCN RYBP CARD11 MAPK3 IL7R CD79A CDK6 H3-5 RAD50 NF2
FANCC ASXL2 PTEN PIK3C3 ESR1 MEN1 POLD1 INHA BCL2 STAT5B FBXW7 PIK3CD U2AF1 EGFR ERCC4 BCL6 ERCC2 TSC1 RICTOR PRKN KDM5C TSHR ERCC5 BBC3 MED12
MYCL CDK12 CD276 H3C15 DNAJB1 PALB2 NCOR1 STAG2 POLE SMAD4 ICOSLG CEBPA PAK5 PIK3CG DCUN1D1 XPO1 PAK1 ERRFI1 H3-3A ROS1 SMARCD1 ATR GREM1 ARID2 PPP2R1A
ETV1 FLT1 PLK2 RB1 NKX2-1 RNF43 NTRK2 MALT1 EPHA7 RAD54L FLT3 CTLA4 CBL PPP6C AURKA PIK3C2G MAP3K13 TET1 ABRAXAS1 RET COP1 MAP3K14 GATA1 SOX9 BCL2L1
SH2B3 CDKN1A B2M SMO MDM2 ZRSR2P1 STAT3 ZFHX3 NEGR1 MAP2K1 HGF PDGFRA BLM PARP1 RHOA EZH2 PIK3R1 SUFU DOT1L EGFL7 SOX17 AKT1 TERT SDHD CREBBP
IFNGR1 DAXX SPEN HNF1A JUN MAP2K2 MDM4 GRIN2A INPP4A STK40 MCL1 CALR CCND3 BMPR1A NOTCH2 PDGFRB CHEK1 FANCA ELOC ZRSR2 BCOR DDR2 PLCG2 ETV6 CIC
NOTCH3 BAP1 PNRC1 PTPRD CUL3 AKT3 IL10 PDPK2P FGF3 FAT1 GNAS PTPN11 RAF1 KDM5A FYN SRSF2 TBX3 H3C14 NRAS NTRK3 MYCLP1 TP53 KRAS CCND2 EIF4E
YAP1 EED BCL10 CCND1

Study: PMC6971072
